# GO0007266 rho protein signal transduction

Organism: Homo sapiens
Source: miEAA, miRWalk GO mature

microRNAs (86):
hsa-let-7b-5p, hsa-let-7e-5p, hsa-let-7g-5p, hsa-miR-1-3p, hsa-miR-100-5p, hsa-miR-106a-5p, hsa-miR-106b-5p, hsa-miR-122-5p, hsa-miR-1224-3p, hsa-miR-1229-3p, hsa-miR-124-3p, hsa-miR-127-3p, hsa-miR-128-3p, hsa-miR-1296-5p, hsa-miR-1301-3p, hsa-miR-130b-3p, hsa-miR-132-3p, hsa-miR-133a-3p, hsa-miR-138-5p, hsa-miR-145-5p, hsa-miR-146a-5p, hsa-miR-146b-5p, hsa-miR-148b-3p, hsa-miR-149-5p, hsa-miR-151a-5p,
hsa-miR-155-5p, hsa-miR-16-5p, hsa-miR-17-5p, hsa-miR-181a-5p, hsa-miR-183-5p, hsa-miR-185-5p, hsa-miR-18a-3p, hsa-miR-192-5p, hsa-miR-193b-3p, hsa-miR-19b-3p, hsa-miR-200c-3p, hsa-miR-203a-3p, hsa-miR-204-5p, hsa-miR-20a-3p, hsa-miR-21-5p, hsa-miR-214-3p, hsa-miR-215-5p, hsa-miR-221-3p, hsa-miR-223-3p, hsa-miR-224-5p, hsa-miR-23b-3p, hsa-miR-24-3p, hsa-miR-26a-5p, hsa-miR-26b-5p, hsa-miR-27b-3p,
hsa-miR-29c-3p, hsa-miR-30a-5p, hsa-miR-30b-5p, hsa-mir-31, hsa-miR-31-3p, hsa-miR-31-5p, hsa-miR-320a-3p, hsa-miR-320b, hsa-miR-320c, hsa-miR-324-5p, hsa-miR-328-3p, hsa-miR-331-3p, hsa-miR-335-5p, hsa-miR-339-5p, hsa-miR-346, hsa-miR-34a-5p, hsa-miR-361-5p, hsa-miR-373-3p, hsa-miR-375-3p, hsa-miR-421, hsa-miR-423-5p, hsa-miR-484, hsa-miR-584-5p, hsa-miR-615-3p, hsa-miR-652-3p,
hsa-miR-7-5p, hsa-miR-744-5p, hsa-miR-769-5p, hsa-miR-802, hsa-miR-877-3p, hsa-miR-9-5p, hsa-miR-92a-3p, hsa-miR-92b-5p, hsa-miR-93-5p, hsa-miR-941, hsa-miR-98-5p
